GO term: carbohydrate:proton symporter activity
Species: Schizosaccharomyces pombe
Database: Gene Ontology annotations
Description: Enables the transfer of a solute or solutes from one side of a membrane to the other according to the reaction: carbohydrate(out) + H+(out) = carbohydrate(in) + H+(in).
Identifier: GO:0005351
Synonyms: proton:sugar symporter activity; sugar:hydrogen symporter activity
Parent terms: is a carbohydrate:monoatomic cation symporter activity; is a solute:proton symporter activity
Child terms with annotated genes: maltose:proton symporter activity (1); sucrose:proton symporter activity (1); hexose:proton symporter activity (1)
Aspect: molecular function
Evidence codes: IBA biological aspect of ancestor

Genes annotated directly: enables, IBA (7):
- ght1 (plasma membrane high-affinity glucose:proton symporter Ght1)
- ght2 (plasma membrane glucose/fructose:proton symporter Ght2)
- ght3 (plasma membrane gluconate:proton symporter Ght3)
- ght4 (hexose transporter Ght4)
- ght5 (plasma membrane high-affinity glucose/fructose:proton symporter Ght5)
- ght6 (plasma membrane glucose/fructose:proton symporter Ght6)
- ght8 (hexose transporter Ght8)

Further genes annotated to more specific terms (1):
- sut1 (plasma membrane sucrose/maltose:proton symporter Sut1)
